# abnormal physical strength

Organism: Mus musculus
Source: Mouse Genome Informatics, Mammalian Phenotype annotations of single-gene genotypes
Further genes annotated only to more specific terms: 1031

altered ability of an organism to exert force on physical objects or of the body to support its load

Genes whose perturbation gives this phenotype (9):
- Slc12a6 (solute carrier family 12, member 6): Slc12a6<Gt(OST458419)Lex>/Slc12a6<Gt(OST458419)Lex>
- Ltn1 (listerin E3 ubiquitin protein ligase 1): Ltn1<lister>/Ltn1<lister> PMID:19196968
- Als2 (alsin Rho guanine nucleotide exchange factor): Als2<tm1Garo>/Als2<tm1Garo> PMID:18558633
- Zfp106 (zinc finger protein 106): Zfp106<em1Blk>/Zfp106<em1Blk> PMID:28072389; Zfp106<tm1b(KOMP)Wtsi>/Zfp106<tm1b(KOMP)Wtsi> PMID:28072389
- Cpe (carboxypeptidase E): Cpe<tm1Yplo>/Cpe<tm1Yplo> PMID:15358678
- Dysf (dysferlin): Dysf<tm1Meho>/Dysf<tm1Meho> PMID:15254015; Dysf<prmd>/Dysf<prmd> PMID:15254015
- Mtm1 (X-linked myotubular myopathy gene 1): Mtm1<tm1.1Jman>/Y PMID:12391329
- Dag1 (dystroglycan 1): Dag1<tm1.1Sabl>/Dag1<tm1.1Sabl> PMID:38616731
- Cfap276 (cilia and flagella associated protein 276): Cfap276<em2.1Fuxi>/Cfap276<+> PMID:32592472; Cfap276<em2.1Fuxi>/Cfap276<em2.1Fuxi> PMID:32592472

Identifier: MP:0004262
Parent terms: is a abnormal motor capabilities/coordination/movement
Child terms with annotated genes: weakness (102); abnormal grip strength (954)
